# cellular response to starvation

Organism: Danio rerio
Source: Gene Ontology annotations
Aspect: biological process
Evidence codes: IBA biological aspect of ancestor; IDA direct assay; IEA electronic annotation; ISS sequence or structural similarity

Any process that results in a change in state or activity of a cell (in terms of movement, secretion, enzyme production, gene expression, etc.) as a result of deprivation of nourishment.

Genes annotated directly (3):
- nupr1b (nuclear protein 1b): acts upstream of or within, IDA PMID:20036747
- cart1 (cocaine- and amphetamine-regulated transcript 1): involved in, IEA
- cart3 (cocaine- and amphetamine-regulated transcript 3): involved in, IEA

Genes annotated directly: involved in, IBA (8):
- atg14 (autophagy related 14)
- pak1 (p21 protein (Cdc42/Rac)-activated kinase 1)
- pak4 (p21 protein (Cdc42/Rac)-activated kinase 4)
- pak6b (p21 protein (Cdc42/Rac)-activated kinase 6b)
- vps41 (VPS41 subunit of HOPS complex)
- rptor (regulatory associated protein of MTOR, complex 1)
- rragcb (Ras-related GTP binding Cb)
- rragd (ras-related GTP binding D)

Genes annotated directly: involved in, ISS (4):
jmy, tbc1d7, wdr45, wdr45b

Further genes annotated to more specific terms (26):
nprl3, samtor, nuak2, asns, mios, becn1, prkaa1, itfg2, prkaa2, cpeb4a, atg5, gabarapa, kics2, si:ch211-250g4.3, prkag2a, sesn4, prkag3b, seh1l, depdc5, prkag2b, rnf152, impact, wdr59, sesn3, atf4a,
wdr24

Identifier: GO:0009267
Parent terms: is a cellular response to nutrient levels; is a cellular response to stress; is a response to starvation
Child terms with annotated genes: cellular response to nitrogen starvation (3); cellular response to amino acid starvation (16); cellular response to glucose starvation (10)
